Organism: Homo sapiens
Source: Enrichr library DisGeNET
Set type: genes associated with a disease
Resource: https://www.disgenet.org

Genes (9):
- UBR1 (ubiquitin protein ligase E3 component n-recognin 1)
- RECQL4 (RecQ like helicase 4)
- C1R (complement C1r)
- RAB23 (RAB23, member RAS oncogene family)
- LRP6 (LDL receptor related protein 6)
- KCTD1 (potassium channel tetramerization domain containing 1)
- OFD1 (OFD1 centriole and centriolar satellite protein)
- MSX1 (msh homeobox 1)
- C1S (complement C1s)

Set: Anodontia of Permanent Dentition
